Organism: Homo sapiens
Source: Gene Ontology annotations
Aspect: biological process
Evidence codes: IEA electronic annotation; ISS sequence or structural similarity

Genes annotated directly (1):
- CUZD1 (CUB and zona pellucida like domains 1): involved in, ISS; IEA

GO term: trypsinogen activation
The proteolytic processing of trypsinogen to the active form, trypsin.
Identifier: GO:0032023
Synonyms: cleavage of trypsinogen to trypsin
Parent terms: is a zymogen activation
